Compound: RTI-32
Species: Homo sapiens
Database: Probes & Drugs

Targets (19):
- GABRB2 (gamma-aminobutyric acid type A receptor subunit beta2): biochemical pActivity 8.77
- GABRG3 (gamma-aminobutyric acid type A receptor subunit gamma3): biochemical pActivity 8.77
- GABRD (gamma-aminobutyric acid type A receptor subunit delta): biochemical pActivity 8.77
- GABRB1 (gamma-aminobutyric acid type A receptor subunit beta1): biochemical pActivity 8.77
- GABRA5 (gamma-aminobutyric acid type A receptor subunit alpha5): biochemical pActivity 8.77
- GABRA3 (gamma-aminobutyric acid type A receptor subunit alpha3): biochemical pActivity 8.77
- GABRQ (gamma-aminobutyric acid type A receptor subunit theta): biochemical pActivity 8.77
- GABRB3 (gamma-aminobutyric acid type A receptor subunit beta3): biochemical pActivity 8.77
- GABRP (gamma-aminobutyric acid type A receptor subunit pi): biochemical pActivity 8.77
- SLC6A2 (solute carrier family 6 member 2): biochemical pActivity 7.22
- GABRG1 (gamma-aminobutyric acid type A receptor subunit gamma1): biochemical pActivity 8.77
- GABRG2 (gamma-aminobutyric acid type A receptor subunit gamma2): biochemical pActivity 8.77
- GABRA1 (gamma-aminobutyric acid type A receptor subunit alpha1): biochemical pActivity 8.77
- GABRE (gamma-aminobutyric acid type A receptor subunit epsilon): biochemical pActivity 8.77
- GABRA6 (gamma-aminobutyric acid type A receptor subunit alpha6): biochemical pActivity 8.77
- GABRA4 (gamma-aminobutyric acid type A receptor subunit alpha4): biochemical pActivity 8.77
- GABRA2 (gamma-aminobutyric acid type A receptor subunit alpha2): biochemical pActivity 8.77
- SLC6A4 (solute carrier family 6 member 4): biochemical pActivity 6.62
- SLC6A3 (solute carrier family 6 member 3): biochemical pActivity 8.77
